NONHSAG050955
Homo sapiens, miEAA, NPInter mature

microRNAs (4):
- hsa-miR-491-3p
- hsa-miR-9-5p
- hsa-miR-532-3p
- hsa-miR-133b
